GO term: vesicle transport along microtubule
Species: Bos taurus
Database: Gene Ontology annotations
Description: The directed movement of a vesicle along a microtubule, mediated by motor proteins. This process begins with the attachment of a vesicle to a microtubule, and ends when the vesicle reaches its final destination.
Identifier: GO:0047496
Synonyms: microtubule-based vesicle localization
Parent terms: is a organelle transport along microtubule; is a vesicle cytoskeletal trafficking
Child terms with annotated genes: plus-end-directed vesicle transport along microtubule (1); synaptic vesicle transport along microtubule (14); retrograde neuronal dense core vesicle transport (1)
Aspect: biological process
Evidence codes: IBA biological aspect of ancestor; IEA electronic annotation

Genes annotated directly (3):
- HTT (huntingtin): involved in, IBA; IEA
- KIF5B (kinesin family member 5B): involved in, IEA
- RAB1A (RAB1A, member RAS oncogene family): involved in, IEA

Genes annotated directly: involved in, IBA (9):
CLN3, NDEL1, HAP1, KIF16B, BICDL2, TRAK2, VAMP7, BICDL1, KIF5A

Further genes annotated to more specific terms (16):
- AP3S1 (adaptor related protein complex 3 subunit sigma 1)
- KIF1C (kinesin family member 1C)
- AP3M1 (adaptor related protein complex 3 subunit mu 1)
- TRIM46 (tripartite motif containing 46)
- BLOC1S1 (biogenesis of lysosomal organelles complex 1 subunit 1)
- DTNBP1 (dystrobrevin binding protein 1)
- AP3B2 (adaptor related protein complex 3 subunit beta 2)
- AP3D1 (adaptor related protein complex 3 subunit delta 1)
- AP3S2 (adaptor related protein complex 3 subunit sigma 2)
- AP3B1 (adaptor related protein complex 3 subunit beta 1)
- BLOC1S6 (biogenesis of lysosomal organelles complex 1 subunit 6)
- BLOC1S2 (biogenesis of lysosomal organelles complex 1 subunit 2)
- AP3M2 (adaptor related protein complex 3 subunit mu 2)
- SNAPIN (SNAP associated protein)
- FYCO1 (FYVE and coiled-coil domain autophagy adaptor 1)
- BLOC1S3 (biogenesis of lysosomal organelles complex 1 subunit 3)
